Organism: Homo sapiens
Source: miEAA, GO Annotations mature

microRNAs (2):
hsa-miR-128-3p, hsa-miR-24-3p

microRNA set: negative regulation of macrophage migration (GO:1905522)
